# BL7304 (TRIM25)

Organism: Homo sapiens
Source: Harmonizome dataset NURSA Protein Complexes
Set type: protein complex
Association: protein-protein complex associations by identification of protein in complex recovered using IP-MS
Measurement: protein complex by immuno-precipitation followed by mass spectrometry

Genes (18):
DCD HSPA2 HSPA5 HSPA6 NUCLEOLIN NUMA1 RPL10A RUVBL2 TOP2A TRIM25 TRIM39 TRMT1 TUBA3E TUBB TUBB2A TUBB4B TUBB6 VIM
